pseudohermaphroditism
Mus musculus, Alliance of Genome Resources disease annotations

Identifier: DOID:3765
Synonyms: indeterminate sex and pseudohermaphroditism
Parent terms: is a disorder of sexual development
Child terms with annotated genes: persistent Mullerian duct syndrome (2); 17-beta hydroxysteroid dehydrogenase 3 deficiency (2); Leydig cell hypoplasia (1)
Evidence codes: IEA electronic annotation

Associated genes (3):
- Hsd17b12 (hydroxysteroid (17-beta) dehydrogenase 12): implicated via orthology, IEA based on IFA38 (Sce)
- Hsdl1 (hydroxysteroid dehydrogenase like 1): implicated via orthology, IEA based on IFA38 (Sce)
- Hsd17b3 (hydroxysteroid (17-beta) dehydrogenase 3): implicated via orthology, IEA based on IFA38 (Sce)

Further genes annotated to more specific terms (4):
Amh Lhcgr Amhr2 Hsd17b4
